Relations of Homo sapiens RYR2 in MSigDB transcription factor motif sets, through Pathway Commons

RYR2 has its expression controlled by MAZ; STAT6; ZEB1.